Organism: Rattus norvegicus
Source: Rat Genome Database disease ontology annotations
Evidence codes: IEP expression pattern; ISO sequence orthology

Genes annotated directly (8):
- Ctss (cathepsin S): ISO PMID:32476947
- Cxcl6 (C-X-C motif chemokine ligand 6): ISO PMID:16085216; ISO PMID:18432520
- Icam1 (intercellular adhesion molecule 1): ISO PMID:19218648
- Il6 (interleukin 6): IEP PMID:10988147
- Keap1 (Kelch-like ECH-associated protein 1): ISO PMID:20718723
- Mtor (mechanistic target of rapamycin kinase): ISO PMID:21444868
- Scgb1a1 (secretoglobin family 1A member 1): ISO PMID:15467329
- Tert (telomerase reverse transcriptase): ISO from ClinVar PMID:15814878

Further genes annotated to more specific terms (3):
Sftpc, Tnfrsf1b, Tnfrsf1a

Disease: idiopathic interstitial pneumonia
A pneumonia located in the lung parenchyma of unknown cause.
Identifier: DOID:2797
Synonyms: diffuse idiopathic pulmonary fibrosis; idiopathic fibrosing alveolitis; idiopathic interstitial pneumonias
Parent terms: is a interstitial lung disease; is a pneumonia
Child terms with annotated genes: cryptogenic organizing pneumonia (2); desquamative interstitial pneumonia (1)
